Phenotype: cardioblast cell midline fusion
Species: Danio rerio
Database: ZFIN single-gene phenotypes, by affected structure or process
Description: The attachment of cardiac progenitor cells to one another that contributes to the formation of the heart rudiment.
Identifier: GO:0003317
Synonyms: cardiac progenitor cell midline fusion
Parent terms: is a homotypic cell-cell adhesion; is a cell adhesion involved in heart morphogenesis; part of heart rudiment formation
Aspect: biological process

Genes whose perturbation gives this phenotype (4):
- cemip2 (cell migration inducing hyaluronidase 2): (decreased occurrence) cemip2<sk38/sk38> ZDB-PUB-190826-18; (decreased occurrence) cemip2<sk38/sk38> ZDB-PUB-160730-5
- meis2b (Meis homeobox 2b): (disrupted) zf13Tg + MO2-meis2b ZDB-PUB-120928-16
- pdgfra (platelet-derived growth factor receptor, alpha polypeptide): (decreased occurrence) pdgfra<b1059/b1059> ZDB-PUB-170119-4; (decreased occurrence) pdgfra<b1059/+>; pdgfra<sk16/+> ZDB-PUB-170119-4; (process quality) pdgfra<smh1300Gt/smh1300Gt> (TU) ZDB-PUB-170209-18; 4 more
- snai1b (snail family zinc finger 1b): (delayed) AB + MO1-snai1b ZDB-PUB-140513-279
